Organism: Schizosaccharomyces pombe
Source: PomBase single-locus phenotype annotations

Genes whose perturbation gives this phenotype (3):
- leo1 (RNA polymerase II-associated Paf1 complex protein Leo1): leo1::Hermes (disruption, Not assayed or wild type, Chromatin immunoprecipitation experiment) PMID:26518661; leo1delta (deletion, Chromatin immunoprecipitation experiment) PMID:26518661
- rrp6 (exosome 3'-5' exoribonuclease subunit Rrp6): rrp6delta (deletion, Chromatin immunoprecipitation experiment) PMID:24493644
- swi6 (heterochromatin (HP1) family chromodomain protein Swi6): swi6-W104A (amino_acid_mutation, Not assayed or wild type, Chromatin immunoprecipitation experiment) PMID:26438724; swi6delta (deletion, Chromatin immunoprecipitation experiment) PMID:26438724; swi6-L315E (amino_acid_mutation, Not assayed or wild type, Chromatin immunoprecipitation experiment) PMID:26438724

Phenotype: increased histone H3-K9 dimethylation at protein coding gene during vegetative growth
A cellular process phenotype observed in the vegetative growth phase of the life cycle in which dimethylation of lysine at position 9 of histone H3 in regions containing protein-coding genes occurs to a greater extent than normal.
Identifier: FYPO:0006268
Synonyms: increased histone H3 K9 dimethylation at protein coding gene during vegetative growth; increased histone H3-K9 dimethylation at protein-coding gene during vegetative growth; increased histone H3K9me2 at protein coding gene during vegetative growth; increased histone lysine H3 K9 dimethylation at protein coding gene during vegetative growth
Parent terms: is a increased histone H3-K9 dimethylation during vegetative growth
